Organism: Homo sapiens
Source: CellMarker 2.0
Tissue: Kidney
Condition: normal

Marker genes (9):
- AQP2 (aquaporin 2): review (PMID 34843404)
- ATP6V0D2 (ATPase H+ transporting V0 subunit d2): review (PMID 34843404)
- ATP6V1B1 (ATPase H+ transporting V1 subunit B1): review (PMID 34843404)
- ATP6V1G3 (ATPase H+ transporting V1 subunit G3): review (PMID 34843404)
- HSD11B2 (hydroxysteroid 11-beta dehydrogenase 2): review (PMID 34843404)
- INSR (insulin receptor): review (PMID 34843404)
- PARM1 (prostate androgen-regulated mucin-like protein 1): review (PMID 34843404)
- RHBG (Rh family B glycoprotein): review (PMID 34843404)
- SEC23B (SEC23 homolog B, COPII component): review (PMID 34843404)

Cell type: Collecting duct-transitional cell, Kidney
Papers: How Many Cell Types Are in the Kidney and What Do They Do. Annual review of physiology 2021 (PMID 34843404)
